# Cowden syndrome 7

Organism: Caenorhabditis elegans
Source: Alliance of Genome Resources disease annotations
Evidence codes: IEA electronic annotation

A Cowden syndrome that has material basis in heterozygous mutation in the SEC23B gene on chromosome 20p11.

Associated genes (1):
- sec-23 (Protein transport protein SEC23): implicated via orthology, IEA based on SEC23B (Hsa)

Identifier: DOID:0081003
Synonyms: CWS7
Parent terms: is a autosomal dominant disease; is a Cowden syndrome
